Organism: Homo sapiens
Source: ChEA3 tissue library, colon
Content: genes co-expressed with the factor in samples of this tissue

Co-expressed genes (300):
ZNF404, ZNF137P, GFOD3P, ZNF550, ZCCHC18, ZNF883, RHOXF1P1, ZNF140, NFATC3, RP11-192N10.2, ERLEC1P1, PCBP2, R3HDM2, ERMAP, KRT73, RP11-574K11.31, ZNF761, BMS1P12, RP11-295P9.13, KIF28P, AKR1C7P, BP-2171C21.2, INCA1, ZNF337, TRIM26BP,
ZFP92, CDRT15, RNASE3, RP4-777O23.3, HCG27, IFT70B, OSTN, RBMY2EP, TEX21P, BP-2189O9.2, RP3-465N24.5, PZP2P, CTC-250P20.2, SPTLC1P1, RP11-106M3.2, MED28P7, TMED11P, AC243587.1, HMGN2P5, RBMY2TP, ANTXRLP1, ENPP7P2, VPS11, ULK4P2, CTC-459F4.6,
AC023908.1, RPSAP41, SNX18P26, AC055876.1, AC092835.2, OR7E13P, RP11-266K4.1, RP11-262H14.11, ZNF718, KDM8, SIGLEC22P, STRIP1, RP11-403P17.5, NBPF5P, CAPN3, ST3GAL1P1, R3HDML, HMGB1P35, RP11-343C2.9, ZFP90, NUP210P3, RP11-894J14.5, TEX12, YTHDF3, RP5-875O13.6,
ALX3, AC016582.2, FAM238A, RP11-404P21.9, C5orf67, CALR4P, CELF6, KLRA1P, ABCB1, SIGLEC16, RP11-756A22.7, AC004381.8, CLDN34, SPDYE18, GRIFIN, OR14A2, AC009120.3, RP11-248C1.3, RP3-511B24.5, ZNF839P1, EIF4ENIF1, RP11-204M4.2, CPLX3, MRPS6P2, RP4-614O4.11,
RP13-210D15.4, AC007283.4, FAM90A2P, PPP1R2P1, RP11-453E17.3, DEFB109D, PTCHD3P1, RIOX1, RP11-15H20.8, AC007875.2, TRIM17, RP11-214K3.25, DEFB109A, HMGN2P35, SLC25A24P1, PDZK1P1, PARP4P3, RP11-402G3.5, ENPP7P4, RP11-1221G12.2, GJA9, GOLGA8M, CTXN2, BMS1P7, GPR79P,
AP005242.1, RP11-100G15.10, GABARAPL3, RP13-210D15.9, RP11-1396O13.1, DEFB109B, CYP4A26P, RAB28P5, AC130709.1, ACOT6, BMS1P2, RP11-84A14.6, XX-FW81066F1.2, ENPP7P10, RP11-690I21.3, RP11-403I13.4, DEFB131A, RP11-50E11.2, GIMD1, HMGN2P38, TRGV1, OR5BK1P, CTD-2313N18.7, RP11-481L19.3, CTD-2207L17.1,
RP11-481L19.2, HMGN2P47, RP11-303G3.6, OR52H2P, SMURF2P1, RP11-382B18.5, AC073135.8, CICP6, RP11-15B24.3, ENPP7P7, CEP164P1, CEACAM20, IFITM4P, RP11-157L3.6, RP11-58C22.1, RP11-741G21.1, FAM86HP, MOXD2P, HSFY2, RP11-885B4.2, CH17-478G19.2, SERTM2, MGAM2, RFPL1, CDYL2,
DASS-23B5.1, ENPP7P3, CTC-295J13.3, RP11-369J21.13, OR8T1P, PPP1R2P2, OR2A1, AF011889.5, PFN1P6, OR52V1P, CLEC20A, RPL13P6, RP11-403I13.9, OR5AH1P, PGA5, AC090958.5, RP11-146B14.1, PGBD4P3, U82670.9, AC144568.4, AC213203.1, RP1-172N19.1, AC131097.4, RP11-727A23.8, ACR,
CCDC150P1, SLC6A21P, GLUD1P6, RP11-586K12.13, AC007228.8, SPINK7, RP5-937E21.8, RP11-141C7.5, PTP4A1P6, AC025263.3, FAM25G, RP11-508N22.9, AC005779.2, AC018804.6, AP002884.2, MRPL35P3, RP11-474N8.9, PFN1P3, CCPG1, UBE2L2, HNRNPA1P62, KRTAP5-2, CTD-2574D22.6, PRSS51, SULT1A3,
RAB40AL, NBPF6, RP11-495P10.10, ETDB, BMS1P4, MT1CP, RP11-343C2.7, ADAM20P1, FAM25BP, RP11-23J9.7, RP11-119D9.4, HCG22, RP11-755J8.1, RP11-330M2.4, PFN1P4, HMGN2P27, CD99P1, RP11-100G15.12, ENPP7P1, RPL7P42, RP5-1173I20.1, CR848007.2, ZNF705A, RP11-433C9.3, RPS21P4,
ATE1OSP, CCDC179, AC010642.2, RP11-12A20.11, GS1-114I9.3, RP11-496H1.1, TDH, AC010547.9, UOX, RP11-440I14.4, CSPG4P13, GNRHR, RP11-1223D19.1, AGAP10P, AC093724.2, RP11-113C12.4, RP11-572F4.1, KCNK4, EXO5, RP11-553K23.2, GPR61, RP11-274B21.13, PFN1P8, CTD-2547E10.6, RP11-74M13.5,
ANOS2P, RP11-206L10.8, NPPA, TTC36, SPNS1, VENTXP6, LIAT1, GS1-124K5.8, NRN1L, PPP2R2D, NIPA2P1, RP11-141C7.2, RP11-12A20.13, RP11-1277A3.2, DPPA2P3, FAM25A, AGAP7P, NKX2-2, FAM91A3P, RP11-69H7.2, AC114737.3, PLGLA, FBP2, ORAI3, CASP8AP2

Transcription factor: ZNF256 (zinc finger protein 256)
